Organism: Drosophila melanogaster
Source: FlyEnrichr library WikiPathways 2018
Set type: genes taking part in a curated pathway

Genes (25):
- CG33303 (uncharacterized protein)
- CG9588 (uncharacterized protein)
- eff (effete)
- OstDelta (Oligosaccharide transferase Delta subunit)
- Prosalpha2 (Proteasome alpha2 subunit)
- Prosalpha3 (Proteasome alpha3 subunit)
- Prosalpha5 (Proteasome alpha5 subunit)
- Prosalpha6 (Proteasome alpha6 subunit)
- Prosalpha7 (Proteasome alpha7 subunit)
- Prosbeta1 (Proteasome beta1 subunit)
- Prosbeta2 (Proteasome beta2 subunit)
- Prosbeta3 (Proteasome beta3 subunit)
- Prosbeta4 (Proteasome beta4 subunit)
- Prosbeta5 (Proteasome beta5 subunit)
- Prosbeta6 (Proteasome beta6 subunit)
- REG (Proteasome regulator gamma)
- Rpn7 (Regulatory particle non-ATPase 7)
- Rpn8 (Regulatory particle non-ATPase 8)
- Rpt1 (Regulatory particle triple-A ATPase 1)
- Rpt2 (Regulatory particle triple-A ATPase 2)
- Rpt3 (Regulatory particle triple-A ATPase 3)
- Rpt4 (Regulatory particle triple-A ATPase 4)
- Rpt5 (Regulatory particle triple-A ATPase 5)
- Rpt6 (Regulatory particle triple-A ATPase 6)
- Uba1 (Ubiquitin activating enzyme 1)

Set: Proteasome Degradation WP281
